Vascular endothelial growth factor C (VEGFC)
Therapeutic Target Database, clinical trial target

Gene: VEGFC
Synonyms: Vascular endothelial growth factor-related protein; VRP; VEGF-C; Flt4-L; Flt4 ligand
Class: Growth factor
Function: May function in angiogenesis of the venous and lymphatic vascular systems during embryogenesis, and also in the maintenance of differentiated lymphatic endothelium in adults. Binds and activates KDR/VEGFR2 and FLT4/VEGFR3 receptors. Growth factor active in angiogenesis, and endothelial cell growth, stimulating their proliferation and migration and also has effects on the permeability of blood vessels.

Drugs by highest clinical status
Phase 2: OPT-302
Phase 1: VGX-100 (modulator)
